# MBD1 (methyl-CpG binding domain protein 1)

Organism: Homo sapiens
Source: ChEA3 tissue library, retina
Content: genes co-expressed with the factor in samples of this tissue

Co-expressed genes (300):
NEURL4 EXOC7 GLYR1 CRAMP1 MCM3AP GGA3 UBTF GGT7 LSM14B ZNF263 RAE1 MKS1 NAT9 ELP5 ANKFY1 ILF3 HEATR6 TAFAZZIN CENPT AP2B1 SNRNP70 SAFB ASXL1 ZCCHC14 MAU2
GLOD4 RGL4 DDX42 DIDO1 EDC4 MINK1 IST1 PGS1 EWSR1 MORC2 PLCG1 KIAA0753 ZNF276 CDK3 PDRG1 DGCR8 ZSWIM3 SUGP2 ZSCAN32 UBB ZNF324 TMEM185A RBMX2 RSAD1 SMG8
AP000347.4 AF011889.5 HDHD5 ACTR5 ACIN1 YWHAE MTMR4 DCTN5 ZGLP1 POLG2 MTHFSD CNTROB ZNF317 USP22 SNX11 DDX5 VPS16 NCOA5 RANBP10 RPL17 KMT2B STRADA NOL11 DCAF7 NINL
ZNF146 TOP3B ZNF337 SPAG9 PBX4 UBE2Z COIL PDPK1 C19orf44 HNRNPL COPS3 STARD3 CYP2D7 BLCAP HDAC6 PPIL2 MTMR3 NONO GID8 TNPO2 SRRD CWC25 HIRA SRRM2 CYP2D6
AC138969.4 ZNF473 MYO9B ZNF778 SF3A1 PCED1A CASC3 ELMO2 TTC19 AP1G1 TUBGCP6 TAF4 RBM39 DHX38 CDK5RAP3 ZNF550 YJEFN3 DVL2 RPRD1B MED12 OGT ORMDL3 NKRF STX16 CLASRP
NOP56 EPN2 TBC1D16 NARS1 CTC1 EDC3 RP11-2C24.9 PABPN1 ATXN7L3 USP43 ENGASE POLDIP3 ZNF232 SH2B1 DPH1 ZNF227 TTI1 POLR3F ELP2 STX16-NPEPL1 SRSF6 RTL10 ZBED4 NLGN2 USP7
GRB2 PRPF19 LOC102724594 MPRIP MUM1 NXF1 SGSM2 CSNK1E SRRM5 NPIPP1 DYNC1LI2 SPIN3 RBL2 ZNF133 MIDN RRP7BP GOLGA2P7 NT5C3B SUGP1 ZNF749 ZNF211 PISD DHX34 USP10 DHX40
NUP85 SRSF2 GDPD3 XRN2 MLX SRSF1 METTL16 CCT8 COG4 LIG3 CH17-258A22.4 ZC3H7A RBM12 SIN3B BRME1 RPL4 RNMT CD2BP2 RPL26 TBC1D20 LHX1 HMGXB4 PDPR RALGAPB RP11-242D8.3
XRCC6 AKAP8 AARSD1 RP11-403P17.5 TNRC6A THOC1 RTL6 ADNP RPL3 FUS LZTR1 MED1 FOXK2 PAFAH1B1 SON NMT1 MAPK11 MKKS ATXN1L SLC7A6OS KPTN UBE2Q1 RGL2 KARS1 YTHDF1
FOXO4 CSNK2A1 TIMM22 RRN3 NPEPPS PRMT2 PIP4K2B CIAPIN1 SUMO2 TEPSIN WSCD1 TAF1C ARMCX6 CHKB BRD1 PJA1 MAST2 CYTH2 DLG3 KDM5C ARMCX5 TBC1D3L SNRPD3 ERCC3 DLGAP4
DRICH1 PITPNB TRIP4 TAF15 RPRD1A ZNF77 TRPC4AP RELCH DOT1L GTF3C1 AC087163.2 ZNF304 JADE3 KMT5C CBX1 C19orf12 CTNNBL1 TEX14BP LAS1L MTCL2 LL22NC03-80A10.6 DRC4 CRKL LRRC37B CRK
SS18L1 GZF1 UBQLN4 RP11-1212A22.4 CRNKL1 GOSR2 UBA2 SULT1A3 MPP3 PATZ1 MATCAP1 PRPF8 DHX35 OSER1 MAP2K4 HNRNPA1P16 ZMYM3 AMZ2P1 RPL10 DHX33 CASK EIF3L PHKA2 SUN1 DKC1
